BIOCARTA_GATA3_PATHWAY
Homo sapiens, MSigDB 2026.2.Hs, BioCarta pathways

GATA3 participate in activating the Th2 cytokine genes expression. CD4+ helper T cells differentiate into distinct subtypes, Th1 and Th2 cells. Th2 cells are involved in the response to extracellular helminthe parasites and allergic responses and secrete a distinct set of cytokines including IL-4, IL-5 and IL-13. The development and differentiation of T cells is influenced by many factors, including transcription factors such as GATA-3, a transcription factor associated with induction of Th2 cells. Factors that increase cAMP levels in Th2 cells activate p38 kinase, which phosphorylates and activates GATA-3 independently of PKA. Cells expressing GATA-3 develop the profile of Th2 cells, secreting IL-4, IL-5 and IL-13. These cytokines are found in a gene cluster together and are regulated coordinately by GATA-3. Binding of GATA-3 in the regulatory regions of these genes alters chromatin structure, increasing accessibility to other transcription factors. Activation of the T cell receptor through interaction with antigen on antigen presenting cells activates NFAT and other transcription factors that cooperate with GATA-3 in inducing Th2 cell differentiation. Dominant negative GATA-3 can repress the secretion of these cytokines and block the airway inflammation that causes asthma. Blocking GATA-3 action such as through antisense treatment has been suggested as a therapeutic strategy to treat asthma. GATA-3 has also been implicated in developmental processes such as the development of the inner ear.

Members (14):
- IL4 (interleukin 4)
- PRKAR2A (protein kinase cAMP-dependent type II regulatory subunit alpha)
- IL13 (interleukin 13)
- GATA3 (GATA binding protein 3)
- NFATC2 (nuclear factor of activated T cells 2)
- MAP2K3 (mitogen-activated protein kinase kinase 3)
- MAPK14 (mitogen-activated protein kinase 14)
- PRKAR1A (protein kinase cAMP-dependent type I regulatory subunit alpha)
- PRKAR1B (protein kinase cAMP-dependent type I regulatory subunit beta)
- PRKACB (protein kinase cAMP-activated catalytic subunit beta)
- PRKACG (protein kinase cAMP-activated catalytic subunit gamma)
- NFATC1 (nuclear factor of activated T cells 1)
- IL5 (interleukin 5)
- PRKAR2B (protein kinase cAMP-dependent type II regulatory subunit beta)
